Organism: Xenopus laevis
Source: Alliance of Genome Resources disease annotations
Evidence codes: IEA electronic annotation

Associated genes (1):
- cpamd8.L (C3 and PZP-like, alpha-2-macroglobulin domain containing 8 L homeolog): implicated via orthology, IEA based on CPAMD8 (Hsa)

Disease: anterior segment dysgenesis 8
An anterior segment dysgenesis that has material basis in homozygous or compound heterozygous mutation in the CPAMD8 gene on chromosome 19p13.
Identifier: DOID:0080613
Synonyms: ASGD8
Parent terms: is a autosomal recessive disease; is a anterior segment dysgenesis
